hereditary spastic paraplegia 81
Xenopus laevis, Alliance of Genome Resources disease annotations

A hereditary spastic paraplegia characterized by onset in infancy, delayed motor development, progressive spasticity, and other neurologic impairments that has material basis in homozygous or compound heterozygous mutation in the SELENOI gene on chromosome 2p23.3.

Identifier: DOID:0112349
Synonyms: autosomal recessive complex spastic paraplegia due to Kennedy pathway dysfunction; autosomal recessive complex SPG due to Kennedy pathway dysfunction; SELENOI-RELATED CONDITION; spastic paraplegia 81 autosomal recessive; SPG81
Parent terms: is a autosomal recessive disease; is a hereditary spastic paraplegia
Evidence codes: IEA electronic annotation

Associated genes (2):
- selenoi.S (selenoprotein I S homeolog): implicated via orthology, IEA based on SELENOI (Hsa)
- selenoi.L (selenoprotein I L homeolog): implicated via orthology, IEA based on SELENOI (Hsa)
